# abnormality of chromosome segregation

Organism: Homo sapiens
Source: Harmonizome dataset HPO Gene-Disease Associations
Set type: phenotype
Association: gene-phenotype associations by mapping disease genes to disease phenotypes
Measurement: association by data aggregation

An abnormality of chromosome segregation. (Human Phenotype Ontology, HP_0002916)

Genes (19):
BUB1B CDAN1 CTNND2 ESCO2 FMR1 GJA1 LBR LMNB1 MECP2 NF1 NKX2-5 RAI1 RB1 SEC23B SEMA5A SHH TBX1 TBX4 TSC1

Link: http://compbio.charite.de/hpoweb/showterm?id=HP:0002916
